GO term: regulation of synaptic vesicle exocytosis
Species: Caenorhabditis elegans
Database: Gene Ontology annotations
Description: Any process that modulates the frequency, rate or extent of synaptic vesicle exocytosis.
Identifier: GO:2000300
Parent terms: is a regulation of neurotransmitter secretion; is a regulation of regulated secretory pathway
Regulates: regulates synaptic vesicle exocytosis
Child terms with annotated genes: regulation of calcium ion-dependent exocytosis of neurotransmitter (4); negative regulation of synaptic vesicle exocytosis (2)
Aspect: biological process
Evidence codes: IBA biological aspect of ancestor

Genes annotated directly: involved in, IBA (7):
cla-1, DH11.5, snt-1, snt-2, snt-3, snt-5, unc-10

Further genes annotated to more specific terms (6):
eat-17, pkc-1, rap-1, tbc-2, tom-1, ZK669.5
